Organism: Bos taurus
Source: Gene Ontology annotations
Aspect: biological process
Evidence codes: IEA electronic annotation

Genes annotated directly (1):
- NACC2 (NACC family member 2): involved in, IEA

GO term: positive regulation of intrinsic apoptotic signaling pathway in response to DNA damage
Any process that activates or increases the frequency, rate or extent of intrinsic apoptotic signaling pathway in response to DNA damage.
Identifier: GO:1902231
Synonyms: up regulation of intrinsic apoptotic signaling pathway in response to DNA damage; up-regulation of intrinsic apoptotic signaling pathway in response to DNA damage; upregulation of intrinsic apoptotic signaling pathway in response to DNA damage
Parent terms: is a regulation of intrinsic apoptotic signaling pathway in response to DNA damage; is a positive regulation of intrinsic apoptotic signaling pathway
Regulates: positively regulates intrinsic apoptotic signaling pathway in response to DNA damage
